Kinase: TYK2 (tyrosine kinase 2)
Species: Homo sapiens
Database: KEA3, BioGRID 2021 library
Content: binding partners from BioGRID

Interacting proteins (131):
AADAT, ALYREF, AOC3, BAG2, BCL2L1, BRCA2, BRD1, BRD7, CBL, CCT2, CCT3, CCT4, CCT5, CCT6A, CCT7, CCT8, CD22, CD79A, CDH8, CEP170B, COPS5, CRKL, CS, CSNK1G2, CYSRT1,
DDX5, DLD, DNAAF8, DNM2, ECHS1, ECI1, EFNB2, EIF2AK2, ELP2, FABP4, FHL3, FYN, GHR, GMNN, GOLGA6L9, GOT1, GPI, GPR156, GPX1, GSR, HAVCR2, HMGA1, HNRNPH1, HNRNPK, HNRNPL,
HSP90AA1, HSPB1, IDH1, IFNAR1, IFT43, IL13RA1, IL4R, IL6ST, IRS2, JAK1, JAK3, KHDRBS2, KHDRBS3, KLF10, KRT31, KRT40, KRTAP6-3, LGALS3BP, LNX1, LPAR6, LRP8, LRRC46, LYN, MAP3K8, MAS1,
MIER2, MOV10, MTMR4, NLGN3, NXF1, OAT, OXCT1, PIH1D1, PLAUR, PMEL, PPP1CC, PRDM5, PRMT5, PROSER2, PTAFR, PTCH1, PTP4A3, PTPN1, PTPN11, PTPN6, PTPRA, RACK1, RAN, RIPK4, RNF13,
RUVBL1, RUVBL2, SHMT2, SIAH2, SIVA1, SLC2A1, SLC9D1, SOCS1, SOCS2, STAM2, STAT1, TAF1, TCP1, TF, TGFBR2, TK1, TNFRSF13B, TNFRSF19, TP53BP2, TRAF4, TRAP1, TRIM28, TRIM66, TUBA4A, TXNRD2,
TYK2, UBE2L6, VAV1, WDR20, XRCC5, ZNF333
